microRNA set: Btbd19
Species: Mus musculus
Database: miEAA, miRTarBase mature

microRNAs (1):
mmu-miR-149-5p
